# BARHL1 (BarH like homeobox 1)

Organism: Homo sapiens
Source: ChEA3 tissue library, all tissues
Content: genes co-expressed with the factor in samples of this tissue

Co-expressed genes (300):
RP11-304C12.4, RPS6P7, CNTN2, PRB2, SPATA16, PRDM12, KCNE2, RP11-403I13.10, TPBG, TIPE3, ADAMTS7P1, SDK2, CFAP20DC, CBLN1, AC090286.2, MOV10L1, APC2, RFX8, PMS2P11, COL4A6, LYPD6B, GPM6A, MTMR8, FAM32BP, WNT2B,
WNT3A, EPHA7, PLPPR3, CACNA1H, PRB1, NLGN2, MAPT, NRXN2, CASP10, ASIC1, TRAV8-3, NHLH2, ZIC1, CROCCP3, RSU1P1, HIGD1AP16, AC104532.2, TECTB, RIMS3, RGMB, KNOP1P4, HNRNPA1P13, PDIA2, GBX2, WLS,
ZNRF1, CELF3, VANGL2, COX7BP1, RASSF8, CAMK2N1, COL4A5, RPRML, PTPRS, PRB3, CACNG7, PABPC1L2B, AQP11, TECRP2, WNT8B, NSG2, XXBAC-B444P24.10, IGLON5, NYAP1, ZNF76, CACNA1I, SBK1, ADGRL1, FAM171A2, GNAZ,
CNTNAP2, GDF7, RPL7P39, GGT2P, PSMA8, CTAGE14P, KIF1A, CLSTN3, TMEFF1, SHROOM2, B4GALNT4, MAP6, GNB1, PRRT2, COLEC12, ALMS1P1, NDRG4, WNT1, LMTK3, MROH7, MDGA1, SSBP3, CBX2, KCNQ2, ARHGEF39,
SEZ6L2, SEPTIN3, ATP1A3, GNG3, DLG4, AC004980.8, FAM131B, GRM2, IGSF21, APLP1, CTAGE11P, NEO1, ZSCAN18, TRAV8-2, SLC22A17, CBLN3, TOP3BP1, OTOP3, GLI3, PRRC2B, SH3GL1, AGAP1, GNG4, KCNC1, DUX4L18,
SYT11, SORCS2, LMF1, CBARP, HINFP, CNTFR, SV2A, GRM4, BRSK1, CADM3, PHF5A, TMEM200B, RP11-73E6.2, SYT2, PP2D1, NR2F1, PRR35, DPYSL3, TMEM151B, KLHL22, LRRC4B, TRAJ39, NFASC, KCNJ9, DISP3,
INPP5F, AMD1P4, RP11-214K3.25, RPL23AP20, DUSP8, ABCG1, PDZD4, RP11-112J1.1, RHBDL3, GABRB3, MAPK8IP2, CDKN1C, RUFY2, SNN, SNAP91, SYNGAP1, SRGAP3, STX1B, CCDC92B, SLC8A2, ACACA, RCOR2, CHRNA4, EPB41L1, LLGL1,
CLIP3, RP11-259P6.3, NONOP2, ASB12, CRTC1, MARK4, ZNF423, GPIHBP1, RP4-603I14.3, UCHL1, RUFY3, SYNGR1, IGFBPL1, KCNC3, RGS8, OTX1, TRBV7-5, RP11-566K19.9, GNAO1, CTNND2, TUBB4A, GGT3P, JMJD7, CACHD1, SRCIN1,
DPYSL5, SPTBN4, RBSN, GABRD, SYNGR3, GRIN2C, MEGF8, LHFPL4, STXBP1, PODXL2, SCAMP5, STMN3, SLC12A5, NCAM1, VSTM2B, C14orf132, KIF21B, HERC2P9, ADAM11, YWHAG, SULT1C4, GDI1, VAMP2, DRAXIN, RP11-705C15.2,
LYRM2, PTMS, EFNB2, CASKIN1, CTB-167G5.6, RGPD1, GRIK5, WASF3, MARCKSL1, DOC2B, RPL5P31, NRN1, FGFR2, SNRPEP10, KIF3C, OLFM2, PRTG, BSN, KLC1, CRB2, JMJD7-PLA2G4B, NYNRIN, MCF2L, CASTOR1, BICRAL,
ANO8, SPHAR, DIRAS2, WASF1, NKAIN1, KAT14, RP5-1187M17.10, B3GAT1, NCDN, SAMD14, CADM4, ULK2, CALM3, RAB3A, NXPH3, NACAD, ZBTB8OSP1, DNM1, COX6B1P4, RPL17P20, MAPK8IP1, THSD7A, DNAJC6, ZNF618, FAM131A,
BAG6, BARHL2, RAB6B, MYT1, PRR36, CFAP184, CTB-60B18.10, KRT8P17, ATP9A, TUBB2B, C1QL4, RPS10P20, WSCD1, RSL24D1P9, SYNPR, DYNLL2, UBASH3A, BRSK2, RP11-177A2.5, AC016700.6, PALM, PPFIA4, RBFOX3, BCORL1, TSPAN18
